Relations of Homo sapiens KRT17 in MSigDB transcription factor motif sets, through Pathway Commons

KRT17 has its expression controlled by DBP; FOXA1; JUN [PMID 10825196]; KLF12; MAZ; NF1; PAX4; SREBF1; SRF; TCF3.